Organism: Homo sapiens
Source: Human Protein Atlas

Genes (76):
AASS, ACACA, ACACB, AGL, ALDH18A1, ALG13, ALKBH1, ALKBH8, ATIC, CAD, COASY, DNA2, ECE2, EEF1AKMT4-ECE2, EHHADH, EPHX2, EPRS1, ERN1, ERN2, FASN, FDFT1, FOLH1, FTCD, GART, GFUS,
GNE, GPHN, GSTZ1, H6PD, HADHA, HLCS, HLTF, HSD3B1, HSD3B2, LARGE1, LARGE2, LCT, METTL13, MGAM, MOCS3, MTHFD1, MTHFD2, MTHFD2L, NAALAD2, NDST1, NDST2, NDST3, NDST4, NEIL1, NEIL2,
NEIL3, OGG1, PAICS, PAM, PAPSS1, PAPSS2, PC, PFKFB1, PFKFB2, PFKFB3, PFKFB4, PLOD3, PNKP, POLQ, PRDX6, RAG1, RNF213, RNGTT, SETMAR, SI, TKFC, TNFAIP3, UMPS, WRN, XRCC6,
ZRANB3

Gene class: Multifunctional enzyme
